Set: Rupture of tendon, nontraumatic
Species: Homo sapiens
Database: Enrichr library PheWeb 2019
Set type: genes mapped to variants associated with a trait
Resource: http://pheweb.sph.umich.edu/

Genes (28):
- FSTL5 (follistatin like 5)
- KDM4C (lysine demethylase 4C)
- VPS13C (vacuolar protein sorting 13 homolog C)
- NDST4 (N-deacetylase and N-sulfotransferase 4)
- KIF21A (kinesin family member 21A)
- UNC5D (unc-5 netrin receptor D)
- FNDC3B (fibronectin type III domain containing 3B)
- MPP7 (MAGUK p55 scaffold protein 7)
- DSC2 (desmocollin 2)
- PTPRU (protein tyrosine phosphatase receptor type U)
- TCERG1 (transcription elongation regulator 1)
- HS3ST4 (heparan sulfate-glucosamine 3-sulfotransferase 4)
- PMEPA1 (prostate transmembrane protein, androgen induced 1)
- RBFOX1 (RNA binding fox-1 homolog 1)
- TRAPPC11 (trafficking protein particle complex subunit 11)
- SEL1L (SEL1L adaptor subunit of SYVN1 ubiquitin ligase)
- CTNND2 (catenin delta 2)
- PPP2R5A (protein phosphatase 2 regulatory subunit B'alpha)
- ARHGAP42 (Rho GTPase activating protein 42)
- RBM47 (RNA binding motif protein 47)
- DSC3 (desmocollin 3)
- THNSL1 (threonine synthase like 1)
- PCSK4 (proprotein convertase subtilisin/kexin type 4)
- CDH9 (cadherin 9)
- AJAP1 (adherens junctions associated protein 1)
- HLA-DOB (major histocompatibility complex, class II, DO beta)
- RP1-32I10.10
- KRABD4 (KRAB domain containing 4)
